# BEND3

Organism: Homo sapiens
Source: miEAA, miRTarBase mature

microRNAs (10):
hsa-miR-942-3p, hsa-miR-4252, hsa-miR-449b-3p, hsa-miR-19a-3p, hsa-miR-4662a-5p, hsa-miR-186-5p, hsa-miR-19b-3p, hsa-miR-484, hsa-miR-7852-3p, hsa-miR-124-3p
